Organism: Homo sapiens
Source: GeneSigDB
Tissue: Breast
Study organism: Human
Platform: multiple platforms
Source paper: PMID 18786252, Table41

Genes (26):
- BIRC5 (baculoviral IAP repeat containing 5)
- BRCA2 (BRCA2 DNA repair associated)
- CCNA2 (cyclin A2)
- CCNB1 (cyclin B1)
- CCNB2 (cyclin B2)
- CCNE1 (cyclin E1)
- CCNE2 (cyclin E2)
- CDC20 (cell division cycle 20)
- CDC25A (cell division cycle 25A)
- CDC45 (cell division cycle 45)
- CDC6 (cell division cycle 6)
- CDK1 (cyclin dependent kinase 1)
- CDKN2A (cyclin dependent kinase inhibitor 2A)
- CHEK1 (checkpoint kinase 1)
- CKS1B (CDC28 protein kinase regulatory subunit 1B)
- CKS2 (CDC28 protein kinase regulatory subunit 2)
- E2F1 (E2F transcription factor 1)
- GTSE1 (G2 and S-phase expressed 1)
- KPNA2 (karyopherin subunit alpha 2)
- MAD2L1 (mitotic arrest deficient 2 like 1)
- MCM2 (minichromosome maintenance complex component 2)
- MCM4 (minichromosome maintenance complex component 4)
- MCM5 (minichromosome maintenance complex component 5)
- MCM6 (minichromosome maintenance complex component 6)
- MKI67 (marker of proliferation Ki-67)
- RAD51 (RAD51 recombinase)

Signature: Breast_Liu08_26genes
Table 4: Expression of cell cycle genes in breast cancers. The fold changes represent the ratio of expression in the poor prognosis group over that in the good prognosis group in the training dataset [8].
